# Dialysis-related mortality

Organism: Homo sapiens
Source: Harmonizome dataset GWAS Catalog SNP-Phenotype Associations
Set type: phenotype
Association: gene-phenotype associations by manual GWAS curation
Measurement: genetic association by data aggregation from genome-wide association and other genetic association studies

Genes (12):
PDZRN3, CALM2, GAS2, TET3, PTPRM, STEAP1B, ABCA4, PCSK2, SVIP, NRG1, FLJ43585, SH3BP4

Link: https://www.ebi.ac.uk/gwas/search?query=Dialysis-related mortality
